Organism: Homo sapiens
Source: miEAA, miRTarBase mature

microRNAs (1):
hsa-miR-26b-5p

microRNA set: SLC22A8
